Organism: Mus musculus
Source: DoRothEA, low-confidence levels D and E
Confidence scale: A (highest, curated) to E (lowest, predicted from motifs or co-expression)

Confidence E, positive mode of regulation (217):
Gsdmc, Llgl2, Dsg1a, Sprr3, Klk11, Cdc42bpg, Krt1, Bicdl2, Cldn4, Actl9, Kdf1, Ulbp1, Tlx1, Irf6, Col17a1, Ntf5, Kprp, Dsc3, Bik, Ugt1a8, Il1f9, Otop2, Ppp1r14c, Calm4, Spint1,
Rac3, Nectin4, Hoxc13, Bpifc, Sfn, Tmem40, Dsg1b, Calml3, Fgfr3, Fxyd3, Rnf43, Cwh43, Card14, Sack1c, Igsf9, Calm5, Prss8, Ccdc185, Krt17, Foxa1, Notum, Aldh3b2, Cnfn, Spata31d1d, Large2,
Plpp2, Clca2, Dsc1, Spaca1, Ly6d, Cyp4f39, S100a14, Sytl1, Krt16, Epha1, Perp, Il36rn, Pglyrp4, Krtdap, Dsg1c, Inava, Nccrp1, Abtb3, Esrp2, Pla2g2f, Hand1, Gpr87, Grhl3, Foxn1, Kcnk1,
Foxq1, Flg2, Spata31d1a, Ugt1a9, Cblc, Tmprss11f, Cnksr1, Krt2, Dlk2, Spata31d1c, Prss22, Irx2, Ovol2, Serpinb3b, Gpr15lg, Sult2b1, Il36a, Gsdmc3, Lrrc26, Trp63, Serpinb7, Abca12, Syt8, Rbbp8nl, Gsdmc2,
S100a2, Unc93a2, Eps8l1, Ush1g, Myod1, Barx2, Hes2, Ccno, Padi3, Ppp1r13l, Esrp1, Adh7, Serpinb3d, Krt35, Lgals7, Tns4, Krt75, Spata31d1b, Lipm, Slc17a6, Cd164l2, Tacstd2, Krt5, Rhov, Tfap2b,
Serpinb3c, Csn3, Krtap11-1, Klc3, Elmo3, Slco6d1, Jup, Krtap5-2, Eps8l2, Serpinb3a, Serpinb12, Amn, Lamb3, Pkp1, Slco6c1, Krt33b, Cldn8, Tfap2c, Pla2g4f, Pip, Cdsn, Krt15, Pth, Sbsn, Krt31,
Ripk4, Krt77, Slc13a2, Dsp, Ly6g6c, Ckmt1, Casp14, Nxph4, Sdr16c5, Zfp750, Krt33a, Lypd2, Serinc2, Irx1, Krt80, 2610528J11Rik, Otop3, Wfdc5, Klk8, Camsap3, Atp6v0a4, Evpl, Trim29, Crybg2, Spink5,
Sack1a, Rnf223, Klk5, Celsr1, Scel, Aldh3b3, Serpinb13, Ucn2, Krt78, Unc93a, Lypd3, Pmch, Grhl2, Mzt2, Irx3, N4bp3, Tfap2a, Rab25, Fzd10, Krt6a, Rptn, Krt6b, Pkp3, Fam25a, Ugt1a10,
Sdc1, Mt4, Serpinb5, Wnt10a, Serpinb11, Hs3st6, Scgb2a2, Pglyrp3, Adgrf4, Atg4d, Aqp3, Dsg3, Gsdmc4, Irx5, Stap2, Bmp7, Sack1b

Transcription factor: Irx4 (Iroquois homeobox 4)
